Organism: Bos taurus
Source: Gene Ontology annotations
Aspect: cellular component
Evidence codes: IEA electronic annotation

Genes annotated directly (2):
- LAMA1 (laminin subunit alpha 1): part of, IEA
- LAMB1 (laminin subunit beta 1): part of, IEA

GO term: laminin-111 trimer
A laminin complex composed of alpha1, beta1 and gamma1 polypeptide chains.
Identifier: GO:0005606
Synonyms: laminin-1 complex; laminin-111 complex
Parent terms: is a laminin trimer
